Organism: Mus musculus
Source: Gene Ontology annotations
Aspect: biological process
Evidence codes: IBA biological aspect of ancestor; IDA direct assay; IEA electronic annotation; ISO sequence orthology; ISS sequence or structural similarity

Genes annotated directly (8):
- Tax1bp3 (Tax1 (human T cell leukemia virus type I) binding protein 3): involved in, ISS; IEA; ISO
- Picalm (phosphatidylinositol binding clathrin assembly protein): involved in, ISO
- Plk2 (polo like kinase 2): involved in, ISO
- Arf6 (ARF GTPase 6): involved in, IDA PMID:29420262
- Gpm6b (glycoprotein m6b): involved in, IDA PMID:18581270
- Gopc (golgi associated PDZ and coiled-coil motif containing): involved in, IBA; IEA; ISO
- Astn2 (astrotactin 2): acts upstream of or within, IDA (negatively regulates protein localization to cell surface) PMID:20573900
- Nedd4l (neural precursor cell expressed, developmentally down-regulated gene 4-like): involved in, ISO

Genes annotated directly: involved in, IEA; ISO (4):
Snx33, Leprot, Actn2, Commd1

GO term: negative regulation of protein localization to cell surface
Any process that stops, prevents, or reduces the frequency, rate or extent of protein localization to the cell surface.
Identifier: GO:2000009
Synonyms: negative regulation of protein localisation at cell surface; negative regulation of protein localization at cell surface
Parent terms: is a negative regulation of protein localization; is a regulation of protein localization to cell surface
Regulates: negatively regulates protein localization to cell surface
